Disease: digenic dyskeratosis congenita
Species: Saccharomyces cerevisiae S288C
Database: Alliance of Genome Resources disease annotations
Description: A dyskeratosis congenita characterized by combination of mucocutaneous features including abnormal skin pigmentation, nail dystrophy, thin hair, and oral leukoplakia that has material basis in heterozygous mutation in the TYMS gene combined with a specific haplotype in the ENOSF1 gene, both of which reside on chromosome 18p11.
Identifier: DOID:0060984
Synonyms: DKCD; dyskeratosis congenita, digenic; TYMS-RELATED DISORDER
Parent terms: is a dyskeratosis congenita
Evidence codes: IEA electronic annotation

Associated genes (1):
- CDC21 (thymidylate synthase): implicated via orthology, IEA based on TYMS (Hsa)
